positive regulation of protein K63-linked ubiquitination
Sus scrofa, Gene Ontology annotations

Any process that activates or increases the frequency, rate or extent of protein K63-linked ubiquitination.

Identifier: GO:1902523
Synonyms: positive regulation of protein K63-linked polyubiquitination; up regulation of protein K63-linked polyubiquitination; up regulation of protein K63-linked ubiquitination; up-regulation of protein K63-linked polyubiquitination; up-regulation of protein K63-linked ubiquitination; upregulation of protein K63-linked polyubiquitination
Parent terms: is a regulation of protein K63-linked ubiquitination; is a positive regulation of protein polyubiquitination
Regulates: positively regulates protein K63-linked ubiquitination
Aspect: biological process
Evidence codes: IEA electronic annotation

Genes annotated directly: involved in, IEA (7):
- CUL3 (cullin 3)
- KCTD10 (potassium channel tetramerization domain containing 10)
- RIPK2 (receptor interacting serine/threonine kinase 2)
- BIRC2 (baculoviral IAP repeat containing 2)
- DDX3X (DEAD-box helicase 3 X-linked)
- PTPN22 (protein tyrosine phosphatase non-receptor type 22)
- UBE2V2 (ubiquitin conjugating enzyme E2 V2)
